Organism: Homo sapiens
Source: Enrichr library Rare Diseases AutoRIF Gene Lists
Set type: genes associated with a disease
Resource: https://amp.pharm.mssm.edu/geneshot/

Genes (22):
- BCL11A (BCL11 transcription factor A)
- ALK (ALK receptor tyrosine kinase)
- TERT (telomerase reverse transcriptase)
- C3 (complement C3)
- IVD (isovaleryl-CoA dehydrogenase)
- CFP (complement factor properdin)
- TG (thyroglobulin)
- IDS (iduronate 2-sulfatase)
- C2 (complement C2)
- OTC (ornithine transcarbamylase)
- SAG (S-antigen visual arrestin)
- VIT (vitrin)
- ACADSB (acyl-CoA dehydrogenase short/branched chain)
- C6 (complement C6)
- SOX6 (SRY-box transcription factor 6)
- FGF21 (fibroblast growth factor 21)
- CTNS (cystinosin, lysosomal cystine transporter)
- C5 (complement C5)
- INA (internexin neuronal intermediate filament protein alpha)
- MADD (MAP kinase activating death domain)
- G6PD (glucose-6-phosphate dehydrogenase)
- MCC (MCC regulator of Wnt signaling pathway)

Gene set: Isovaleric acidemia
